Therapeutic Target Database, patented-recorded target

Drugs by highest clinical status
Patented: Imidazole derivative 10 (inhibitor); Indole and benzimidazole derivative 1; Triazole derivative 3 (inhibitor); Isothiazolone derivative 1 (inhibitor); PMID26560362-Compound-90 (inhibitor); Imidazole derivative 11 (inhibitor); Tri-substituted benzene derivative 1 (inhibitor); Indolizine derivative 1 (inhibitor)
Terminated: NSC-661755 (inhibitor)
Investigative: IGERNELLIN (inhibitor); SCOPOLETIN (inhibitor); Subersic acid (inhibitor); ISOSCOPOLETIN (inhibitor); (2E)-3-(2-OCT-1-YN-1-YLPHENYL)ACRYLIC ACID (inhibitor); 3,4-Dibromo-2-(5-bromo-2-hydroxy-phenoxy)-phenol (inhibitor); SPONGIADIOXIN A (inhibitor); 3,6,8-Tribromo-dibenzo[1,4]dioxin-1-ol (inhibitor); (-)-pinoresinol (inhibitor); (+)-3,3'-bisdemethyltanegool (inhibitor); (+)-(5S,8S,10S)-20-methoxy-9,15-ene-puupehenol (inhibitor); 3,4,6-Tribromo-2-(2,4-dibromo-phenoxy)-phenol (inhibitor); JASPAQUINOL (inhibitor); Jaspic acid (inhibitor); DYSIDENIN (inhibitor); Polybrominated diphenyl ether derivative (inhibitor); Hydrohalisulfate 1 (inhibitor); (+)-(5S,8S,9R,10S)-20-methoxypuupehenone (inhibitor); Dimethylnordihydroguarierate acid (inhibitor); (+)-(5S,8S,10S)-20-methoxypuupehenol (inhibitor); Halisulfate 1 (inhibitor); (-)-3,3'-bisdemethylpinoresinol (inhibitor); CHLOROPUUPEHENONE (inhibitor); NSC-172033 (inhibitor); 2,3,4,5-Tetrabromo-6-(2,4-dibromo-phenoxy)-phenol (inhibitor); PUUPEHEDIONE (inhibitor); MANGOSTIN (inhibitor); PUUPEHENONE (inhibitor); Isojaspic acid (inhibitor); KAEMPFEROL (inhibitor)

Function: Converts arachidonic acid into 12-hydroperoxyeicosatetraenoic acid/12-HPETE and 15-hydroperoxyeicosatetraenoic acid/15-HPETE. Also converts linoleic acid to 13-hydroperoxyoctadecadienoic acid. May also act on (12S)-hydroperoxyeicosatetraenoic acid/(12S)-HPETE to produce hepoxilin A3. Probably plays an important role in the immune and inflammatory responses. Through the oxygenation of membrane-bound phosphatidylethanolamine in macrophages may favor clearance of apoptotic cells during inflammation by resident macrophages and prevent an autoimmune response associated with the clearance of apoptotic cells by inflammatory monocytes. In parallel, may regulate actin polymerization which is crucial for several biological processes, including macrophage function. May also regulate macrophage function through regulation of the peroxisome proliferator activated receptor signaling pathway. Finally, it is also involved in the cellular response to IL13/interleukin-13. In addition to its role in the immune and inflammatory responses, may play a role in epithelial wound healing in the cornea maybe through production of lipoxin A4. May also play a role in endoplasmic reticulum stress response and the regulation of bone mass. Non-heme iron-containing dioxygenase that catalyzes the stereo-specific peroxidation of free and esterified polyunsaturated fatty acids generating a spectrum of bioactive lipid mediators.
EC number: EC 1.13.11.33
Class: Oxygenase
Synonyms: LOG15; Arachidonate omega-6 lipoxygenase; Arachidonate 12-lipoxygenase, leukocyte-type; 15-Lipoxygenase; 15-LOX-1; 12/15-lipoxygenase; 12-LOX
Gene: ALOX15
Target: Arachidonate 15-lipoxygenase (15-LOX)
